Organism: Mus musculus
Source: Enrichr library Allen Brain Atlas
Set type: genes expressed above or below the brain average in a brain structure
Resource: http://www.brain-map.org/

Up-regulated or higher (301):
Acrbp, Actn2, Adcy7, Adra2b, Agrn, Ak4, Akr1b10, Aldh1l1, Alpi, Apln, Aqp2, Arid1b, Arsj, Asb9, Asl, Avil, Bend6, Bnc2, Brca2, C10ORF82, C12ORF73, C19ORF40, C19ORF66, C1ORF146, C1ORF177,
C20ORF96, C4ORF46, C8ORF82, C9ORF156, Ca14, Cabp4, Cachd1, Calcrl, Cbfb, Ccdc51, Ccdc92, Cd83, Cdc37l1, Cdc7, Cdca5, Cdh24, Cdk15, Cdkl1, Cgn, Cldn7, Clec1b, Clgn, Cnksr1, Cnnm3, Cnst,
Cntnap1, Col11a1, Col15a1, Col16a1, Copg2, Creb3l1, Crebl2, Crygc, Cstf2, Cubn, Cxcl5, Cygb, CYP2C9, Cysltr2, Cyth4, Dcp2, Ddr2, Ddx47, Disp1, Dnajc27, Dpp4, Drc7, Dsg3, Dusp22, Dzip3,
Efhc1, Eif4ebp2, Eml2, Epha10, Epha8, Ephb1, Esrp2, Exd1, Eya3, Faim2, Fam72a, Fam89a, Flt3l, Fn3k, Foxf2, Frmd8, Fyttd1, Gbp5, Gkn2, Glra3, Gpc5, Gtpbp8, Gxylt1, Haghl, Has2,
Helt, Hepacam2, Hexim2, Hk3, Hoxb8, Hoxd9, Hs6st2, Hsf4, Iapp, Icmt, Iffo2, Ifna4, Ikzf5, Il33, Il36g, Il7r, Inpp5e, Itgal, Izumo1r, Jag1, Kat8, Kcnab3, Kdm5d, Khdrbs2, KIAA0930,
KIAA1024L, Kif18b, Klf14, Klhdc10, Klhl1, Klhl38, Krt81, Lef1, Lgi3, Lhfpl3, Lin37, Lingo2, Lrrtm2, Ltbp3, Lypd6b, Map4k2, Marchf10, Marchf11, Me2, Med12l, Mef2a, Metrn, Mknk1, Mmadhc, Mmp27,
Mpdu1, Mpl, Myo3b, Naglu, Nap1l2, Nat8l, Nbas, Nckipsd, Ndc80, Neurl2, Nova1, Npas1, Npnt, Nr2f2, Nrk, Nsfl1c, Nudt6, Oasl2, Oat, Obscn, Ocm, Odf4, Opalin, Oprd1, Otos,
Otx2, Paip1, Pak4, Pank2, Pars2, Parvb, Pawr, Pcdh18, Pcdhb11, Pcdhb3, Pcdhga2, Pdcl2, Pdlim5, Phb1, Phlpp2, Pigl, Pik3cb, Pip5kl1, Pkib, Pla2g12a, Pla2g4c, Plb1, Plcb4, Plcxd2, Plekha7,
Plscr5, Pnkd, Poldip3, Polr2d, Polr2m, Pou4f1, Ppil3, Ppm1a, Ppp1r27, Ppp2r3a, Ppp3r2, Prdm11, Prkdc, Prss41, Psd4, Ptchd3, Ptger2, Pth, Rasgrf2, Rbm27, Rbm4, Rcan2, Rgs17, Rgs8, Rhbg,
Rnase1, Rnase11, Rnd2, RNF113A, Rras, Rtkn2, Rwdd2a, Rxfp3, Sass6, Scgn, Sema6a, Setdb1, Sfrp4, Slc17a6, Slc22a5, Slc25a43, Sat2, Slc5a12, Slc8a3, Sncg, Snn, Snx22, Spag5, Specc1, Srl,
Srpk3, Ss18l2, Stx18, Sys1, T, Tab1, Taf4, Tcf7l2, Tdrkh, Tfap2d, Timm10, Tiparp, Tlcd2, Tmbim4, Tmem154, Tmem177, Tmem52, Tonsl, Traf4, Trim10, Trim66, Trim7, Tssk2, Ttf2, Ttn,
Tubal3, Tufm, Txndc12, Tyrp1, Ube2e1, Ubqln2, Unc5b, Uts2r, Vamp1, Vamp4, Vgll2, Vhl, Vip, Vma12, Vwa5b2, Wdr35, Wdr73, Wee1, Whamm, Zbtb39, Zcchc17, Zfp37, Zic4, Zmiz2, ZNF23,
Zscan5b

Down-regulated or lower (300):
Abca6, Abra, Acp2, Acsl4, Adi1, Aimp2, Amacr, Antxr2, Anxa1, Aplf, Apof, Arhgap22, Arhgap24, Arhgap25, Arhgap6, Arl4a, Arpc2, Asf1a, Aspm, Atf3, Atf7ip2, Atp2c2, B3galnt1, Bcat2, Bcl2a1a,
Bcl2l10, Bcl7c, Bcr, Bhlhe23, Bhmt, Bpifb1, Bpifc, Btn1a1, C14ORF180, C14ORF39, C17ORF67, C1ORF35, C1ORF74, C1qtnf7, C1QTNF9B, C3, C3ORF38, C6ORF15, Calml4, Camk1g, Camp, Capn13, Carm1, Cav3, Cd28,
Cd37, Cdc6, Cenpk, Chchd6, Chd1, Chrng, Cinp, Clca1, Cntd1, Coch, Col22a1, Col7a1, Colec12, Coq8b, Cryba4, Csf2ra, Cuzd1, CXORF21, Cybrd1, CYP3A7, Dcxr, Dhrs7c, Dhx40, Diaph3, Dio3,
Dmbt1, Dnaja4, Dnmt3l, Dscam, Dtna, Dtymk, Dusp2, Dusp29, Ecm2, Eif4ebp3, Eif6, Ermap, F13a1, Fabp6, Fam171a2, Fam178b, FAM90A1, Fancb, Fance, Fap, Fasl, Fbln7, Fgd2, Fgfbp3, Fgl1,
Fhad1, Fhit, Fkbp10, Fndc3b, Fuca2, Fuz, Gata6, Gcat, Gcnt2, Gemin4, Get4, Gins4, Gja8, Gna15, Gnmt, Gp9, Gphb5, Gpr151, Gstm4, Gstm5, H2bc7, Hadh, Hbp1, Hdac9, Heatr6,
Herc6, Hsd11b2, Hsf2, Htr5a, Hyal4, Ifit2, Ifrd2, Ikzf3, Il18, Il1r2, Il20, Il5ra, Insrr, Irx4, Itgae, Kcnmb4, Klf11, Klhdc8b, Kmo, Kras, Krcc1, Krt24, Lcmt2, Lmbr1l, Lmbrd1,
Lrat, Lrrc58, Lvrn, Maml3, Gck, Gckr, Matn3, Mboat1, Mcee, Mefv, Mei1, Met, Mgst1, Morn3, Msl1, Mstn, Mthfd1l, Muc15, Mylip, Mylpf, Myoz1, Nab1, Nat8, Ncstn, Ndst1,
Nek5, Nemp1, Nkain2, Nmb, Nmt2, Nmu, Nphs2, Npr1, Nras, Nsmce1, Nuak1, Nubpl, Nucb2, Nudt22, Oas2, Oma1, OR4C45, Or51f2, OR7C2, Ovca2, Pacrgl, Parp14, Parp3, Pdzk1ip1, Pgm2,
Phf21b, Pibf1, Pla1a, Pla2g3, Plscr1, Rbp4, Polr3e, Ppfia2, Prdm14, Procr, Prrc1, Prss23, Prss37, Pts, Rab3b, Rad51ap1, Rbmx, Rbp1, Rbp3, Rcc1l, Rims4, Rnase6, Rnf144b, Rnpc3, Rpa3,
Rpap2, Rpl18a, Rtl4, Ryr1, Scml4, Sdc4, Sdcbp2, Senp1, SERPINA1, Serpina10, SERPINB4, Serpinc1, Setdb2, Shbg, SI, Slamf6, Slc25a31, Slc30a4, Slc41a3, Slc6a19, Smarca4, Smyd4, Socs6, Spef2, Spsb2,
Stard13, Steap1, Sytl4, Taf12, Tas1r2, Tas2r142-ps5, Tdrd9, Tent5b, Tesk2, Tlr3, Tmem114, Tmem225, Tmem237, Tmem45a, Tmem9b, Tmt1b, Tnfrsf19, Tnfsf8, Tnnt2, Tor1a, Tor1b, Trim47, Trpc6, Tspan31, Tstd1,
Ttll6, Txndc2, Ube2t, Ubxn2a, Ucma, Ucp2, Ufsp1, Uggt2, UGT1A3, Ugt2a3, UGT2B10, Umod, Vcl, Vwa3b, Vwa5b1, Wfdc8, Yap1, Yipf7, Zbtb22, Zfp41, Zfp474, Zfp800, ZNF362, ZNF565, Zpld1

Set: Superior colliculus, motor related, deep white layer
